Organism: Danio rerio
Source: FishEnrichr library Phenotype GeneRIF Predicted zscore
Set type: genes predicted for the term from their co-expression with genes already linked to it

Genes (96):
- racgap1 (Rac GTPase activating protein 1)
- rab8a (RAB8A, member RAS oncogene family)
- cdc25b (cell division cycle 25B)
- rac1a (Rac family small GTPase 1a)
- rbpja (recombination signal binding protein for immunoglobulin kappa J region a)
- epcam (epithelial cell adhesion molecule)
- smad5 (SMAD family member 5)
- smyd5 (SMYD family member 5)
- ttk (ttk protein kinase)
- aspm (assembly factor for spindle microtubules)
- ncapd2 (non-SMC condensin I complex, subunit D2)
- ajuba (ajuba LIM protein)
- top2a (DNA topoisomerase II alpha)
- hmmr (hyaluronan mediated motility receptor)
- ncaph (non-SMC condensin I complex, subunit H)
- ca15b (carbonic anhydrase 15b)
- nusap1 (nucleolar and spindle associated protein 1)
- prmt6 (protein arginine methyltransferase 6)
- dnmt1 (DNA methyltransferase 1)
- sox11b (SRY-box transcription factor 11b)
- arf1 (ARF GTPase 1)
- sass6 (SAS-6 centriolar assembly protein)
- sae1 (SUMO1 activating enzyme subunit 1)
- caprin2 (caprin family member 2)
- ssrp1a (structure specific recognition protein 1a)
- ruvbl2 (RuvB-like AAA ATPase 2)
- snu13b (SNU13 homolog, small nuclear ribonucleoprotein b (U4/U6.U5))
- pak4 (p21 protein (Cdc42/Rac)-activated kinase 4)
- cyp11a1.1 (cytochrome P450 family 11 subfamily A member 1, tandem duplicate 1)
- odad3 (outer dynein arm docking complex subunit 3)
- mtrex (Mtr4 exosome RNA helicase)
- ror2 (receptor tyrosine kinase-like orphan receptor 2)
- irag2 (inositol 1,4,5-triphosphate receptor associated 2)
- cdk2 (cyclin dependent kinase 2)
- pwp2h (PWP2 small subunit processome component)
- prim1 (DNA primase subunit 1)
- fgfr1a (fibroblast growth factor receptor 1a)
- kif11 (kinesin family member 11)
- rrm2 (ribonucleotide reductase M2 polypeptide)
- ddx39ab (DExD-box helicase 39Ab)
- bmb (brambleberry)
- hells (helicase, lymphoid specific)
- flii (FLII actin remodeling protein)
- dvl2 (dishevelled segment polarity protein 2)
- myh9a (myosin, heavy chain 9a, non-muscle)
- cdc14b (cell division cycle 14B)
- hcfc1a (host cell factor C1a)
- plk1 (polo-like kinase 1 (Drosophila))
- mylipa (myosin regulatory light chain interacting protein a)
- ahctf1 (AT-hook containing transcription factor 1)
- uhrf1 (ubiquitin-like with PHD and ring finger domains 1)
- vangl2 (VANGL planar cell polarity protein 2)
- dtl (denticleless E3 ubiquitin protein ligase adapter)
- brca2 (BRCA2 DNA repair associated)
- rbmx (RNA binding motif protein X-linked)
- sall4 (spalt-like transcription factor 4)
- mkks (MKKS centrosomal shuttling protein)
- elavl1a (ELAV like RNA binding protein 1a)
- cdc6 (cell division cycle 6 homolog (S. cerevisiae))
- actl6a (actin like 6A)
- pard6gb (par-6 family cell polarity regulator gamma b)
- slc2a10 (solute carrier family 2 member 10)
- unga (uracil DNA glycosylase a)
- tnpo2a (transportin 2a)
- cdt1 (chromatin licensing and DNA replication factor 1)
- e2f7 (E2F transcription factor 7)
- fbl (fibrillarin rRNA 2'-O-methyltransferase)
- gspt1l (G1 to S phase transition 1, like)
- jmjd6 (jumonji domain containing 6, arginine demethylase and lysine hydroxylase)
- lnx2b (ligand of numb-protein X 2b)
- ofd1 (OFD1 centriole and centriolar satellite protein)
- smarca4a (SWI/SNF related BAF chromatin remodeling complex subunit ATPase 4a)
- elavl2 (ELAV like RNA binding protein 2)
- cnot8 (CCR4-NOT transcription complex, subunit 8)
- ruvbl1 (RuvB-like AAA ATPase 1)
- nus1 (NUS1 dehydrodolichyl diphosphate synthase subunit)
- rarab (retinoic acid receptor, alpha b)
- sox19b (SRY-box transcription factor 19b)
- rad21a (RAD21 cohesin complex component a)
- slc25a25a (solute carrier family 25 member 25a)
- lfng (LFNG O-fucosylpeptide 3-beta-N-acetylglucosaminyltransferase)
- ctcf (CCCTC-binding factor (zinc finger protein))
- ctnna1 (catenin alpha 1)
- cdh1 (cadherin 1, type 1, E-cadherin (epithelial))
- selenoh (selenoprotein H)
- cep72 (centrosomal protein 72)
- tmprss4a (transmembrane serine protease 4a)
- mid1ip1l (MID1 interacting protein 1, like)
- ube2ib (ubiquitin-conjugating enzyme E2Ib)
- buc (bucky ball)
- dld (deltaD)
- aurkb (aurora kinase B)
- nucleolin (nucleolin multifunctional protein)
- aurka (aurora kinase A)
- ezh2 (enhancer of zeste 2 polycomb repressive complex 2 subunit)
- cxadr (CXADR cell adhesion molecule)

Gene set: mitotic cell cycle, embryonic
